# dendritic spine development

Organism: Homo sapiens
Source: miEAA, miRPathDB GO Biological process mature

microRNAs (12):
- hsa-miR-128-3p
- hsa-miR-144-3p
- hsa-miR-92a-3p
- hsa-miR-429
- hsa-miR-224-5p
- hsa-miR-223-3p
- hsa-miR-451a
- hsa-let-7c-5p
- hsa-miR-200c-3p
- hsa-miR-32-5p
- hsa-miR-21-5p
- hsa-miR-448
